# BAK1

Organism: Homo sapiens
Source: Harmonizome dataset Pathway Commons Protein-Protein Interactions
Set type: interacting protein
Association: protein-protein associations from low-throughput or high-throughput protein-protein interaction data
Measurement: association by data aggregation

BCL2-antagonist/killer 1. The protein encoded by this gene belongs to the BCL2 protein family. BCL2 family members form oligomers or heterodimers and act as anti- or pro-apoptotic regulators that are involved in a wide variety of cellular activities. This protein localizes to mitochondria, and functions to induce apoptosis. It interacts with and accelerates the opening of the mitochondrial voltage-dependent anion channel, which leads to a loss in membrane potential and the release of cytochrome c. This protein also interacts with the tumor suppressor P53 after exposure to cell stress. [provided by RefSeq, Jul 2008] (NCBI Entrez Gene Database, 578)

Genes (42):
- DFFA (DNA fragmentation factor subunit alpha)
- BAX (BCL2 associated X, apoptosis regulator)
- KRT31 (keratin 31)
- BOK (BCL2 family apoptosis regulator BOK)
- BCL2L2-PABPN1 (BCL2L2-PABPN1 readthrough)
- BECN1 (beclin 1)
- BAG3 (BAG cochaperone 3)
- BCL2L10 (BCL2 like 10)
- VDAC1 (voltage dependent anion channel 1)
- SRRM2 (serine/arginine repetitive matrix 2)
- BCL2A1 (BCL2 related protein A1)
- USP9X (ubiquitin specific peptidase 9 X-linked)
- UBE3A (ubiquitin protein ligase E3A)
- BCL2L1 (BCL2 like 1)
- HSPD1 (heat shock protein family D (Hsp60) member 1)
- FBL (fibrillarin rRNA 2'-O-methyltransferase)
- NFKBIB (NFKB inhibitor beta)
- ERN1 (endoplasmic reticulum to nucleus signaling 1)
- TOMM40 (translocase of outer mitochondrial membrane 40)
- AIFM1 (apoptosis inducing factor mitochondria associated 1)
- TP53 (tumor protein p53)
- VDAC2 (voltage dependent anion channel 2)
- PMAIP1 (phorbol-12-myristate-13-acetate-induced protein 1)
- MFN2 (mitofusin 2)
- BID (BH3 interacting domain death agonist)
- FRYL (FRY like transcription coactivator)
- DIABLO (diablo IAP-binding mitochondrial protein)
- AKAP13 (A-kinase anchoring protein 13)
- MCL1 (MCL1 apoptosis regulator, BCL2 family member)
- DBN1 (drebrin 1)
- ABCB10 (ATP binding cassette subfamily B member 10)
- BCL2 (BCL2 apoptosis regulator)
- TOMM7 (translocase of outer mitochondrial membrane 7)
- MYCBP2 (MYC binding protein 2)
- UBC (ubiquitin C)
- BCL2L11 (BCL2 like 11)
- ACTR2 (actin related protein 2)
- MFN1 (mitofusin 1)
- BBC3 (BCL2 binding component 3)
- TMBIM6 (transmembrane BAX inhibitor motif containing 6)
- ARHGDIA (Rho GDP dissociation inhibitor alpha)
- HSD17B4 (hydroxysteroid 17-beta dehydrogenase 4)

Link: http://www.ncbi.nlm.nih.gov/gene/578
